tick-borne encephalitis
Xenopus laevis, Alliance of Genome Resources disease annotations

A viral infectious disease that results in inflammation located in brain, has material basis in Tick-borne encephalitis virus (Orthoflavivirus encephalitidis), which is transmitted by Ixodes ticks. The infection has symptom drowsiness, has symptom confusion, has symptom sensory disturbances, and has symptom paralysis.

Identifier: DOID:0050175
Synonyms: Central European encephalitis; European Tick Borne Encephalitis; Far Eastern Russian Encephalitis; Far Eastern TBE; Louping Ill Encephalitis; Russian Spring Summer Encephalitis
Parent terms: is a Tick-Borne Diseases; is a Flavivirus Infections; is a Arbovirus Encephalitis
Evidence codes: IEA electronic annotation

Associated genes (4):
- cd40.L (CD40 molecule, TNF receptor superfamily member 5 L homeolog): marker via orthology, IEA based on CD40 (Hsa)
- cd40.S (CD40 molecule, TNF receptor superfamily member 5 S homeolog): marker via orthology, IEA based on CD40 (Hsa)
- cd40lg.L (CD40 ligand (TNF superfamily, member 5, hyper-IgM syndrome) L homeolog): marker via orthology, IEA based on CD40LG (Hsa)
- cd40lg.S (CD40 ligand (TNF superfamily, member 5, hyper-IgM syndrome) S homeolog): marker via orthology, IEA based on CD40LG (Hsa)
